calcium ion transport
Homo sapiens, Harmonizome dataset GO Biological Process Annotations 2025

The directed movement of calcium (Ca) ions into, out of or within a cell, or between cells, by means of some agent such as a transporter or pore. (Gene Ontology, GO_0006816)

Link: http://amigo.geneontology.org/amigo/term/GO:0006816
Set type: biological process
Association: gene-biological process associations from curated gene annotations
Measurement: association by literature curation

Genes (127):
ANK2 ANO6 ANXA6 ASPH ATP2A1 ATP2A2 ATP2A3 ATP2B4 ATP2C1 ATP2C2 CACNA1A CACNA1C CACNA1D CACNA1G CACNA1H CACNA1S CACNA2D1 CACNA2D4 CACNB1 CACNB2 CACNB3 CACNB4 CACNG1 CACNG3 CACNG6
CACNG7 CACNG8 CALCRL CALHM2 CAMK2A CASR CATSPER1 CATSPER2 CAV1 CCL3 CCL5 CCL8 CCR1 CCR5 CDH23 CHRFAM7A CHRNA4 CHRNB2 CNGA1 CNGA2 CNGA4 CNGB1 COPS2 CRACR2A CRACR2B
CYP27B1 FYN GAS6 GHITM GPRIN1 GRIN2A GRIN3A ITGAV ITPR1 KCNN4 LETM1 MCOLN1 MCOLN2 MCOLN3 MCUR1 MICU1 MS4A1 NALCN ORAI1 ORAI2 ORAI3 P2RX1 P2RX2 P2RX3 P2RX4
P2RX5 P2RX6 P2RX7 PANX1 PKD1 PKD1L3 PRKD2 RAMP1 RAMP2 RAMP3 RYR1 RYR2 RYR3 SELENOK SLC24A1 SLC24A3 SLC24A4 SLC24A5 SLC3A2 SLC8A1 SLC8A2 SLC8A3 SLN SRL STIM1
STIM2 STIMATE TMCO1 TMEM165 TPT1 TRPA1 TRPC1 TRPC3 TRPC4 TRPC4AP TRPC5 TRPC6 TRPC7 TRPM1 TRPM2 TRPM3 TRPM4 TRPM5 TRPM6 TRPM7 TRPM8 TRPV1 TRPV2 TRPV3 TRPV4
TRPV5 TRPV6
